Organism: Gallus gallus
Source: Gene Ontology annotations
Aspect: molecular function
Evidence codes: IBA biological aspect of ancestor; IEA electronic annotation

Genes annotated directly: enables, IBA; IEA (5):
ABCB1, ABCD2, ABCG5, ABCB1LA, ABCG8

Genes annotated directly: enables, IBA (15):
ABCA1, ABCA12, ABCA13, ABCA2, ABCA3, ABCA4, ABCA5, ABCA7, ABCA8, ABCA9, ABCB5, ABCB7, ABCB8, ABCD4, ABCG2

Genes annotated directly: enables, IEA (5):
- ABCB9 (ATP binding cassette subfamily B member 9)
- ABCC4 (ATP binding cassette subfamily C member 4)
- ABCC6 (ATP binding cassette subfamily C member 6)
- ABCD3 (ATP binding cassette subfamily D member 3)
- RALBP1 (ralA binding protein 1)

Further genes annotated to more specific terms (58):
- ATP6V1C1 (ATPase H+ transporting V1 subunit C1)
- ABCC2 (ATP binding cassette subfamily C member 2)
- ABCG4 (ATP binding cassette subfamily G member 4)
- ATP2B1 (ATPase plasma membrane Ca2+ transporting 1)
- TAP1 (transporter 1, ATP binding cassette subfamily B member, MHCB region)
- ATP6V1B2 (ATPase H+ transporting V1 subunit B2)
- ATP6V0D1 (ATPase H+ transporting V0 subunit d1)
- ABCC13 (ATP-binding cassette, sub-family C (CFTR/MRP), member 13)
- ATP2B4 (ATPase plasma membrane Ca2+ transporting 4)
- ABCC3 (ATP binding cassette subfamily C member 3)
- ABCC5 (ATP binding cassette subfamily C member 5)
- ATP2A2 (ATPase sarcoplasmic/endoplasmic reticulum Ca2+ transporting 2)
- CFTR (cystic fibrosis transmembrane conductance regulator)
- ABCG1 (ATP binding cassette subfamily G member 1)
- LMBRD1 (LMBR1 domain containing 1)
- ABCC10 (ATP binding cassette subfamily C member 10)
- ATP2A3 (ATPase sarcoplasmic/endoplasmic reticulum Ca2+ transporting 3)
- ATP7A (ATPase, Cu++ transporting, alpha polypeptide)
- ATP13A3 (ATPase 13A3)
- ABCB11 (ATP binding cassette subfamily B member 11)
- ABCB10 (ATP binding cassette subfamily B member 10)
- ABCB6 (ATP binding cassette subfamily B member 6)
- ABCC8 (ATP binding cassette subfamily C member 8)
- ATP1A3 (ATPase Na+/K+ transporting subunit alpha 3)
- ATP5B (ATP synthase, H+ transporting, mitochondrial F1 complex, beta polypeptide)
- ATP6V1C2 (ATPase H+ transporting V1 subunit C2)
- ATP13A1 (ATPase 13A1)
- ATP13A5 (ATPase 13A5)
- LOC776719 (V-type proton ATPase catalytic subunit A-like)
- ATP6V0A2 (ATPase H+ transporting V0 subunit a2)
- TAP2 (transporter 2, ATP binding cassette subfamily B member, MHCB region)
- ATP6V1G3 (ATPase H+ transporting V1 subunit G3)
- ATP6V0E1 (ATPase H+ transporting V0 subunit e1)
- ATP12A (ATPase H+/K+ transporting non-gastric alpha2 subunit)
- ATP2B2 (ATPase plasma membrane Ca2+ transporting 2)
- ATP7B (ATPase copper transporting beta)
- ATP6V0A4 (ATPase H+ transporting V0 subunit a4)
- ATP6V0C (ATPase H+ transporting V0 subunit c)
- ATP1B1 (ATPase Na+/K+ transporting subunit beta 1)
- TMEM94 (transmembrane protein 94)
- TCIRG1 (T-cell immune regulator 1, ATPase H+ transporting V0 subunit a3)
- ATP2A1 (ATPase, Ca++ transporting, cardiac muscle, fast twitch 1)
- ATP6V0A1 (ATPase H+ transporting V0 subunit a1)
- ATP6V1E1 (ATPase H+ transporting V1 subunit E1)
- ABCC9 (ATP binding cassette subfamily C member 9)
- ATP6V0B (ATPase H+ transporting V0 subunit b)
- ATP2C2 (ATPase secretory pathway Ca2+ transporting 2)
- ATP6V1G1 (ATPase H+ transporting V1 subunit G1)
- ABCC1 (ATP binding cassette subfamily C member 1)
- ATP2C1 (ATPase secretory pathway Ca2+ transporting 1)
- ATP6V1D (ATPase H+ transporting V1 subunit D)
- ATP1A2 (ATPase Na+/K+ transporting subunit alpha 2)
- ATP13A4 (ATPase 13A4)
- ATP6V1H (ATPase H+ transporting V1 subunit H)
- ATP1A1 (ATPase Na+/K+ transporting subunit alpha 1)
- ATP6V1A (ATPase H+ transporting V1 subunit A)
- ATP13A2 (ATPase 13A2)
- ATP6V0D2 (ATPase H+ transporting V0 subunit d2)

GO term: ATPase-coupled transmembrane transporter activity
Primary active transporter of a solute across a membrane, via the reaction: ATP + H2O = ADP + phosphate, to directly drive the transport of a substance across a membrane. The transport protein may be transiently phosphorylated (P-type transporters), or not (ABC-type transporters and other families of transporters). Primary active transport occurs up the solute's concentration gradient and is driven by a primary energy source.
Identifier: GO:0042626
Synonyms: ATP-coupled transmembrane transporter activity; ATP-dependent transmembrane transporter activity; ATPase activity, coupled to transmembrane movement of substances
Parent terms: is a primary active transmembrane transporter activity; is a ATP-dependent activity
Child terms with annotated genes: ATPase-coupled monoatomic cation transmembrane transporter activity (41); ATPase-coupled carboxylic acid transmembrane transporter activity (1); ATPase-coupled lipid transmembrane transporter activity (4); ATPase-coupled ion transmembrane transporter activity (20); P-type transmembrane transporter activity (21); ABC-type transporter activity (44)
